# Cardiosphere-derived cell, Heart

Organism: Homo sapiens
Source: CellMarker 2.0
Tissue: Heart
Condition: normal

Marker genes (7):
- CXCL1 (C-X-C motif chemokine ligand 1): experiment (PMID 35258704)
- CXCL6 (C-X-C motif chemokine ligand 6): experiment (PMID 35258704)
- CXCL8 (C-X-C motif chemokine ligand 8): experiment (PMID 35258704)
- GATA4 (GATA binding protein 4): experiment (PMID 35258704)
- IL1B (interleukin 1 beta): experiment (PMID 35258704)
- NKX2-5 (NK2 homeobox 5): experiment (PMID 35258704)
- TBX5 (T-box transcription factor 5): experiment (PMID 35258704)

Papers: Uncovering the molecular identity of cardiosphere-derived cells (CDCs) by single-cell RNA sequencing. Basic research in cardiology 2022 (PMID 35258704)
